GO0032526 response to retinoic acid
Rattus norvegicus, miEAA, miRWalk GO mature

microRNAs (16):
- rno-miR-1-3p
- rno-miR-125a-5p
- rno-miR-132-3p
- rno-miR-146a-5p
- rno-miR-27a-3p
- rno-miR-27b-3p
- rno-miR-290
- rno-miR-292-5p
- rno-miR-29b-3p
- rno-miR-30a-5p
- rno-miR-30b-5p
- rno-miR-30c-5p
- rno-miR-30d-5p
- rno-miR-30e-5p
- rno-miR-338-3p
- rno-miR-664-3p
